# DGCR14

Organism: Homo sapiens
Source: miEAA, NPInter mature

microRNAs (3):
- hsa-miR-149-3p
- hsa-miR-346
- hsa-miR-744-3p
